Organism: Homo sapiens
Source: RegNetwork

Targets (4):
- COL1A1 (collagen type I alpha 1 chain)
- SCAI (suppressor of cancer cell invasion)
- SRF (serum response factor)
- TAGLN (transgelin)

Regulator: MKL1 (myocardin related transcription factor A)
